resistance to chemicals: decreased (butan-1-ol)
Candida albicans SC5314, Candida Genome Database phenotype annotations

Parent terms: is a resistance to chemicals: decreased

Genes whose perturbation gives this phenotype (1):
- DOA1 (Doa1p): null, homozygous diploid, classical genetics PMID:17379712
